Organism: Mus musculus
Source: miEAA, NPInter mature

microRNAs (10):
mmu-miR-124-3p mmu-miR-182-5p mmu-miR-1906 mmu-miR-432 mmu-miR-574-3p mmu-miR-693-3p mmu-miR-875-3p mmu-miR-883a-3p mmu-miR-883b-3p mmu-miR-96-5p

microRNA set: Myadm
